Organism: Homo sapiens
Source: Enrichr library Rare Diseases GeneRIF Gene Lists
Set type: genes associated with a disease
Resource: https://www.ncbi.nlm.nih.gov/gene/about-generif

Genes (13):
- APC (APC regulator of Wnt signaling pathway)
- CNTN4 (contactin 4)
- DICER1 (dicer 1, ribonuclease III)
- MIR1275 (microRNA 1275)
- MIR15A (microRNA 15a)
- MIR16-1 (microRNA 16-1)
- MIR222 (microRNA 222)
- MIR30A (microRNA 30a)
- MIR338 (microRNA 338)
- RARB (retinoic acid receptor beta)
- SRGAP3 (SLIT-ROBO Rho GTPase activating protein 3)
- TP53 (tumor protein p53)
- VHL (von Hippel-Lindau tumor suppressor)

Set: 3p deletion syndrome
